IL6R
Homo sapiens, miEAA, miRTarBase mature

microRNAs (91):
hsa-miR-3619-3p hsa-miR-4753-3p hsa-miR-2052 hsa-miR-548ah-3p hsa-miR-4458 hsa-miR-6727-3p hsa-let-7g-5p hsa-miR-619-5p hsa-miR-98-5p hsa-miR-7151-3p hsa-miR-192-5p hsa-miR-331-5p hsa-let-7f-5p hsa-miR-126-5p hsa-miR-4284 hsa-miR-4678 hsa-let-7b-5p hsa-miR-7156-3p hsa-miR-519d-5p hsa-let-7e-5p hsa-miR-4418 hsa-miR-1277-3p hsa-miR-1304-3p hsa-miR-335-3p hsa-miR-6807-5p
hsa-miR-548aq-3p hsa-miR-5680 hsa-miR-4726-3p hsa-miR-6790-3p hsa-miR-4695-3p hsa-miR-6809-3p hsa-miR-5582-3p hsa-miR-34c-5p hsa-miR-548j-3p hsa-miR-548ae-3p hsa-miR-215-5p hsa-miR-570-3p hsa-miR-1307-3p hsa-let-7c-5p hsa-miR-515-5p hsa-miR-4722-3p hsa-let-7a-5p hsa-let-7i-5p hsa-miR-548at-3p hsa-miR-6840-3p hsa-miR-125b-5p hsa-miR-6741-3p hsa-miR-4768-5p hsa-miR-509-3-5p hsa-miR-653-5p
hsa-miR-23a-3p hsa-miR-6747-3p hsa-miR-1184 hsa-miR-4793-5p hsa-miR-34a-5p hsa-miR-548aj-3p hsa-miR-6821-3p hsa-miR-219a-1-3p hsa-let-7c-3p hsa-miR-548x-3p hsa-miR-4795-3p hsa-miR-34b-3p hsa-miR-5688 hsa-miR-4529-5p hsa-miR-202-3p hsa-miR-4738-3p hsa-miR-1537-3p hsa-miR-548am-3p hsa-miR-4638-5p hsa-miR-6890-3p hsa-miR-510-3p hsa-miR-4500 hsa-miR-5197-5p hsa-miR-4330 hsa-miR-630
hsa-miR-519e-5p hsa-miR-1292-3p hsa-miR-4438 hsa-miR-509-5p hsa-miR-6504-3p hsa-miR-221-5p hsa-miR-124-3p hsa-miR-1915-3p hsa-let-7d-5p hsa-miR-6509-5p hsa-miR-495-3p hsa-miR-6833-3p hsa-miR-548ay-3p hsa-miR-5695 hsa-miR-6764-5p hsa-miR-451a
